MPO Gene-Phenotype Associations
Organism: Mus musculus (genes given as human orthologs)
Source: Harmonizome
observed phenotypes of transgenic mice collected from mouse phenotyping studies

abnormal circulating atrial natriuretic factor level: AVPR1A, KCNJ11, NPR1, SLC12A1, SLC4A5, VDR
  deviation from the normal concentration of the peptide hormone in the blood that regulates the water-electrolyte balance and acts as a vasodilator (Mammalian Phenotype Ontology, MP_0005521)
abnormal accessory olfactory bulb morphology: GNG2, NAGLU, TRPC2
  any structural anomaly of the forebrain region that coordinates sensory signaling arising from the vomeronasal organ; it is located on the dorsal-posterior portion of the main olfactory bulb, and the axons that leave the accessory olfactory bulb project to targets in the amygdala and hypothalamus (Mammalian Phenotype Ontology, MP_0009945)
small inner medullary pyramid: CDKN1C, ID2
  reduced size of pyramidal masses; contain part of the secreting tubules and collecting tubules (Mammalian Phenotype Ontology, MP_0000526)
absent kidney cortex: RET
  absence of the outer portion of the kidney located between the renal capsule and the renal medulla and involved in ultrafiltration (Mammalian Phenotype Ontology, MP_0009857)
abnormal retinal blood vessel pattern: BMP4, CBS, COL4A1, LAMA1, NRP1, PAX2
  anomaly in the systematic arrangement of the blood vessels supplying the retina (Mammalian Phenotype Ontology, MP_0010098)
decreased somatotroph cell size: GHRHR
  reduced growth or small size of an acidophilic cell of the anterior pituitary that produces growth hormone, somatotropin (Mammalian Phenotype Ontology, MP_0008417)
absent adrenergic chromaffin cells: ERBB3, NR3C1
  absence of the cells of the medulla of the adrenal gland that are innervated by the splanchnic nerve and that are responsible for epinephrine secretion (Mammalian Phenotype Ontology, MP_0000645)
decreased hippocampal commissure size: APP, CABLES1, DRAXIN, ROBO1, USP14
  reduced size of the triangular subcallosal plate of commissural fibers resulting from the converging of the right and left fornix bundles which exchange numerous fibers and which curve back in the contralateral fornix to end in the hippocampus of the opposite side (Mammalian Phenotype Ontology, MP_0008222)
absent otic vesicle: HESX1
  absence of the simple epithelial sac formed from the otic placode that gives rise to the structures of the inner ear (Mammalian Phenotype Ontology, MP_0004309)
abnormal pterygoid muscle morphology: DLX5, TBX1
  any structural anomaly of the muscles descending from the sphenoid bone to the lower jaw including the internal, or medial, pterygoid muscle and external, or lateral, pterygoid muscle; the action of the former is closing the jaws and that of the latter is opening the jaws, protruding the mandible, and moving the mandible from side to side (Mammalian Phenotype Ontology, MP_0004237)
decreased bronchoconstrictive response: CHRM2, CHRM3, MYH11
  reduction in the expected bronchoconstrictive response to provocation challenge with lipopolysaccharide, bradykinin, histamine or other antigen/allergen or agent, often measured by plethysmography (Mammalian Phenotype Ontology, MP_0012125)
abnormal cutaneous elastic fiber morphology: CTSA, FBN1, LOX, LOXL1, SCD
  any structural anomaly of the slender connective tissue fiber in the extracellular matrix of skin tissue that is composed of microfibrils and amorphous elastin and is characterized by great elasticity (Mammalian Phenotype Ontology, MP_0008418)
decreased metacarpal bone number: HOXD13
  reduced number of the five bones of the forepaws/hands that articulate proximally with the carpal bones and distally with the phalanges (Mammalian Phenotype Ontology, MP_0004636)
thick ears: BMP5, FOXP3, PSTPIP2
  increased width of the epidermal and cartilaginous tissue that makes up the ear (Mammalian Phenotype Ontology, MP_0000019)
small oviduct: FOXC1, POSTN, SAFB, VGF, WNT7A, WNT9B
  reduced size of the tube through which the ova pass from the ovary to the uterus (Mammalian Phenotype Ontology, MP_0009070)
increased rectum adenocarcinoma incidence: BUB1B, TGFB1
enlarged aortic valve: ADAM17, EFNB2, EGFR, HBEGF, HRAS
  an increase in the total area occupied by the aortic valve (Mammalian Phenotype Ontology, MP_0010591)
disorganized outer root sheath cells: C8orf44-SGK3
  disordered enveloping layer of cells of the hair follicle; surrounds inner root and is continuous with basal and spinous layers of the epidermis (Mammalian Phenotype Ontology, MP_0000389)
absent muscle spindles: EGR3, NTF3, RUNX3
  absence of the sensory organs in muscle that are involved in the stretch reflex (Mammalian Phenotype Ontology, MP_0008468)
abnormal circulating osteocalcin level: ADIPOQ, CRH, MGP, SIGLEC15, TMEM64
  aberrant concentration in the blood of this hormone secreted by osteoblasts which are found in bone and dentin (Mammalian Phenotype Ontology, MP_0011922)
absent lungs: ATMIN, FGF10, FGFR2, RDH10
  absence of the paired lobed visceral organs of respiration in the pulmonary cavity of the thorax where aeration of the blood normally occurs (Mammalian Phenotype Ontology, MP_0001181)
abnormal hair follicle pheomelanosome pheomelanin content: EDA, MC1R
  anomaly in the amount or distribution of yellow pigment in the hair follicle (Mammalian Phenotype Ontology, MP_0006370)
absent organ of corti: EYA1, LOC102723475, MYO6, PAX2, SLC12A7
  absence of the highly specialized epithelium in the floor of the ductus cochlearis (Mammalian Phenotype Ontology, MP_0000044)
increased cholangiocyte apoptosis: PKD2
  increase in the number of epithelial cells of the bile duct undergoing programmed cell death (Mammalian Phenotype Ontology, MP_0012237)
delayed inner ear development: DUOX2, GATA3, IGF1, PAX8, THRB, TPO
  slowed progression to structurally mature components of the labyrinth, including the semicircular canals, vestibule and cochlea (Mammalian Phenotype Ontology, MP_0004664)
abnormal ureter smooth muscle morphology: BMP4, DLG1, PDGFRA, SCARB2, SOX9, TSHZ3
  any structural anomaly of the smooth muscle tissue surrounding the epithelium of the ureter (Mammalian Phenotype Ontology, MP_0011426)
choroid plexus hyperplasia: APAF1
  overdevelopment or increased size, usually due an increased number of cells located in the infoldings of blood vessels of the pia mater covered by a thin coat of ependymal cells that form tufted projections into the third, fourth, and lateral ventricles of the brain (Mammalian Phenotype Ontology, MP_0000821)
altered susceptibility to osteoporosis: HIVEP3, LRRK1
  a change in the likelihood that an organism will develop a reduction in bone mass or atrophy of skeletal tissue, usually accompanied by gross changes to bone matrix, leading to bone fragility (Mammalian Phenotype Ontology, MP_0012070)
abnormal pyloric sphincter morphology: NOS1, NPR2, PDX1, PRKG1
  any structural anomaly of the thick circular layer of gastric musculature encircling the gastroduodenal junction at the gastric outlet of the stomach (Mammalian Phenotype Ontology, MP_0009861)
abnormal acid-activated cation-mediated receptor currents: ASIC1, NETO1
  change in the measured amplitude, current density or duration of response to stimulation of acid-activated cation-mediated receptors (Mammalian Phenotype Ontology, MP_0009244)
